# Serotonin transporter activity

Organism: Homo sapiens
Source: Harmonizome dataset WikiPathways Pathways 2024
Set type: pathway
Association: protein-pathway associations from curated pathways
Measurement: association by literature curation

Genes (11):
SLC6A4, NOS1, TGFB1I1, SCAMP2, STX1A, TPH2, IL1R1, ITGB3, MAOA, IL1B, PPP2CB

Link: https://www.wikipathways.org/pathways/WP1455.html
